Organism: Arabidopsis thaliana
Source: Gene Ontology annotations
Aspect: biological process
Evidence codes: IDA direct assay

Genes annotated directly (1):
- CYP82C4 (cytochrome P450, family 82, subfamily C, polypeptide 4): acts upstream of or within, IDA PMID:29581584

GO term: sideretin biosynthesis
The chemical reactions and pathways resulting in the formation of sideretin.
Identifier: GO:0106146
Parent terms: is a coumarin biosynthetic process
